Organism: Homo sapiens
Source: DisGeNET, all sources
Class: Disease or Syndrome

Score 0.1 to 0.3 (4):
- IL10 (interleukin 10)
- FGF2 (fibroblast growth factor 2)
- VEGFA (vascular endothelial growth factor A)
- HIF1A (hypoxia inducible factor 1 subunit alpha)

Score below 0.1, mostly text-mined (45):
- ALB (albumin)
- CSF2 (colony stimulating factor 2)
- LAMC2 (laminin subunit gamma 2)
- PPP1R2C (PPP1R2 family member C)
- IL6 (interleukin 6)
- MMP9 (matrix metallopeptidase 9)
- NHS (NHS actin remodeling regulator)
- TMSB4X (thymosin beta 4 X-linked)
- VEGFC (vascular endothelial growth factor C)
- BTBD8 (BTB domain containing 8)
- ADM (adrenomedullin)
- AGTR1 (angiotensin II receptor type 1)
- CAMP (cathelicidin antimicrobial peptide)
- CBR1 (carbonyl reductase 1)
- CD6 (CD6 molecule)
- CRP (C-reactive protein)
- ELN (elastin)
- FLT4 (fms related receptor tyrosine kinase 4)
- GH1 (growth hormone 1)
- IL1A (interleukin 1 alpha)
- IL1B (interleukin 1 beta)
- IL15 (interleukin 15)
- JAK2 (Janus kinase 2)
- MMP19 (matrix metallopeptidase 19)
- NGF (nerve growth factor)
- PTGS2 (prostaglandin-endoperoxide synthase 2)
- SLC7A2 (solute carrier family 7 member 2)
- TGFB1 (transforming growth factor beta 1)
- TNF (tumor necrosis factor)
- VDR (vitamin D receptor)
- PER2 (period circadian regulator 2)
- PKD2L1 (polycystin 2 like 1, transient receptor potential cation channel)
- ASIC3 (acid sensing ion channel subunit 3)
- GIT2 (GIT ArfGAP 2)
- PLA2G15 (phospholipase A2 group XV)
- ACSS2 (acyl-CoA synthetase short chain family member 2)
- GKN1 (gastrokine 1)
- TRPV5 (transient receptor potential cation channel subfamily V member 5)
- CHPT1 (choline phosphotransferase 1)
- NBEAL1 (neurobeachin like 1)
- DHDDS (dehydrodolichyl diphosphate synthase subunit)
- ACCS (1-aminocyclopropane-1-carboxylate synthase homolog (inactive))
- HCA1 (Hypercalciuria, absorptive, 1)
- MIR491 (microRNA 491)
- MIR885 (microRNA 885)

Disease: Pressure Ulcer
UMLS: C0011127
